# XPA

Organism: Homo sapiens
Source: Harmonizome dataset InterPro Predicted Protein Domain Annotations
Set type: protein domain
Association: protein-protein domain associations by sequence similarity to domain signatures
Measurement: association by computational motif search

xeroderma pigmentosum, complementation group A. This gene encodes a zinc finger protein involved in DNA excision repair. The encoded protein is part of the NER (nucleotide excision repair) complext which is responsible for repair of UV radiation-induced photoproducts and DNA adducts induced by chemical carcinogens. Mutations in this gene are associated with xeroderma pigmentosum complementation group A. Alternatively spliced transcript variants have been found for this gene. [provided by RefSeq, Mar 2009] (NCBI Entrez Gene Database, 7507)

Genes (1):
XPA

Link: https://www.ebi.ac.uk/interpro/entry/IPR000465
